Organism: Mus musculus (genes given as human orthologs)
Source: Harmonizome dataset Allen Brain Atlas Adult Mouse Brain Tissue Gene Expression Profiles
Set type: tissue
Association: gene-tissue associations by differential expression of gene across tissues
Measurement: gene expression by in situ hybridization

High expression (1020):
GNG7, TOMM70, PRM3, SPATA13, PPP1R7, ROBO1, LZTS3, GRIK5, TMTC1, TET2, AP1S1, GNB5, ABLIM2, GPR152, TRERF1, PRKCB, MRTO4, FAM227B, SRPK1, SMYD5, RBM34, CCM2, POLR3D, HIRIP3, LRRK2,
FIS1, SPATS1, NAB2, PCDHGA7, CRYBG3, WNT2, MTA2, TOP1, CCDC9B, PATJ, DOLPP1, TRANK1, CHMP1B, MMACHC, OSBPL8, OTOF, MEF2D, VLDLR, LEMD2, CKB, IRAK3, UQCRC1, PCDHB12, GP9, SH3RF2,
SYTL5, WDPCP, SLC22A1, ABCB9, ZC3H11D, ADCY4, CBR3, DPF1, YBX1, ASIC4, GPRIN3, PIK3C2B, PDE7B, PPP2R2A, VRK2, EFHC2, FUCA2, DYRK1A, DYRK1B, PARD3, ECSIT, ARHGAP10, WNK4, ROMO1, PCDHA6,
CLIP4, MYT1L, GSG1L, NQO1, LIME1, TBC1D30, STX11, DRD1, PBLD, CDCA8, CCKAR, LUC7L2, PHC3, SLPI, TAF4, EEFSEC, KIAA0232, IMMP2L, MACROH2A2, SPRY2, ANAPC13, AZI2, TSLIG1, NCOA1, BCR,
CCDC187, FILIP1, RRAD, SNX25, ZSWIM6, CDK19, DHX36, TMEM213, KIF6, PTTG1IP, BRWD3, PKHD1, GLCCI1, ARGLU1, NETO1, ARG2, KLHL2, SHB, CAMK2B, ARL13B, SELE, USP28, ARFRP1, GNAL, ARFGAP2,
NGEF, NEU4, PDE8B, MAGI2, CLHC1, DGKI, ZSWIM9, SMYD1, MRPS33, PRSS46P, CYP3A7, TRPS1, PCP4, FBXL16, STRN, IFNAR1, RSPH4A, NR2C2AP, RBM18, PICK1, GPR6, GPRASP3, ADCY5, B3GNT2, RARB,
RPS6KA5, RUNDC1, OXSM, TAC1, EFHC1, ACTL6B, LRRTM3, SPOP, UTRN, ZBED3, RGS9, MYO1B, UBAP2, DNAJB11, KCNK2, HNRNPC, GPR83, GNRH1, TSPAN7, GPBAR1, SMAP2, FBXO48, OR5J2, SLC41A1, SERTAD2,
ATP2B1, MAPK1, EGR4, ALCAM, PPP1R2, CRY2, HOXD3, CHMP2A, ZNRF2, NUP88, ENAM, DNMBP, CDK17, FKBP15, UBE2C, BNIP5, ACTB, KAZN, CDK4, PEBP4, HLTF, MTERF1, DMRT1, NECAB2, CDHR3,
CYRIA, C4orf50, IVNS1ABP, PLEKHA5, RASD2, SMG5, PPTC7, WNT8A, GNB2, ATRX, RASGRP2, ZMYND8, CLPS, SPATA2L, ADD2, NTS, INTS12, CYP11A1, ATP5MF-PTCD1, NUP93, ZNF516, NDUFAF7, CHD4, CLVS1, BCCIP,
PPP1CA, GLCE, ZNF507, CNOT7, BRK1, SCN11A, CAMK2G, RNF126, MRPL27, VWA2, SH2B2, MBNL2, UBQLN4, RAD52, RBM26, PAPOLA, ASPHD2, GPR155, NRG2, LTBR, GPR26, LINGO3, SPEG, CDC42EP3, RAD54L2,
CELSR3, TBC1D8, IWS1, C19orf67, WFS1, FCHO1, NCDN, FRAS1, GUCY2D, MAP2K1, SMAD4, BAG5, PENK, TMEM106B, FAM216A, DTX3, ZNRF1, CWC27, SMYD3, OXCT1, MCHR1, ZNF12, XRCC2, PITPNM2, RIOX2,
PLA2G4E, HABP4, CA11, GDNF, HTR1B, RPS6KA3, MYO18A, MELK, TRIP6, TACR1, GPR149, ID4, PCSK2, SYNGR4, UBP1, MBD2, CD96, CD19, DDX5, YTHDC1, CALR3, ZNF770, HABP2, SUN2, PNPLA1,
IRF5, CORO1B, GCNT3, CACNA2D3, SCO1, CTSE, HIP1R, SON, NOC2L, TIMM10B, SNIP1, NUDT11, DOCK3, TMEM88, ZNF613, BTRC, NTRK2, POLB, SLC22A3, DGKB, CHRM4, POU3F4, ATP5MC1, GPR88, COQ10B,
RAPGEF2, COA8, KCNA5, SYNDIG1L, SCMH1, PADI4, LRRC1, SPATA6, ZNF827, PAPOLG, RTP2, ARID1B, PPP1R26, ANK3, TMEM220, KDM5B, CTDNEP1, LPAR4, RIC8B, FYB1, ITGA5, HTR5A, DHRS4, ADIPOQ, ADGRB1,
JCAD, TOR1AIP1, EIF2B1, HMG20B, CAVIN3, PLCB1, CYLD, TAX1BP1, DOT1L, SERTAD4, BEGAIN, SLC26A5, PLS1, INSM1, SLC6A14, ZBTB43, RBFOX1, SPRTN, LENEP, SORT1, PPP2R5B, ADRA2C, SIK3, RNASEL, YPEL2,
TRIM40, RGS8, RAB40B, ELMOD1, TEX46, SCN4B, CTU1, CHMP4C, WBP4, DCAF12L2, LMO1, GBP7, HHIPL1, OVOS2P, SLC43A3, ASH1L, REPS2, DAB1, CNOT6L, CACNA1H, GMEB2, RRAGD, SEMA5B, TCTN3, ACAP3,
C16orf95, NUAK1, MEPE, NUP58, FLRT3, PPP1R9A, ZBTB2, PIRT, CALN1, CHCHD10, ATP2B3, FNBP4, SLC35G6, ACTN1, ACVR2B, FGF8, ARFIP2, RSBN1, DHX40, RBM7, ADAMTS13, ADORA2A, CFAP206, GMNN, H1-3,
VWA5A, GUCY1A1, MANBAL, SMARCD3, ZGPAT, IL5RA, FHIP2B, MTX1, COX15, SH2D5, VPS16, PRSS36, PDE6A, CCL19, ERLIN1, PCDHGB3, YAE1, C3orf38, BTG3, SERPINA9, NUP214, FCSK, PLAC1, KYNU, BMF,
POLR2E, TSNAX, RIIAD1, RUBCNL, ARMC12, AIF1L, CHN1, PIGA, MEP1A, LDLRAD3, CNEP1R1, PSAPL1, IRF2BPL, ERBB4, RGS7BP, TEPSIN, PKIA, IFRD2, STRIP2, SDHAF2, MRPL57, PNISR, ZNF239, CELF3, SUGT1,
GDF1, MYF6, ATP2B2, MYH4, RNPEPL1, UGT2B10, ASIC1, TREM2, KCNIP2, TBC1D23, TTLL1, MAP7, MAN2A2, SLC28A2, RYBP, GATAD2B, MYH10, IL36R, CNFN, HTR2A, SYNPO, INTS6L, GPR158, MICU1, PTPN5,
TNRC18, TACC3, MTERF4, GRIN1, TWF1, IGHMBP2, KLF9, NPHP1, BRINP1, CAPN9, SPMIP3, CDHR5, ABHD2, AGAP2, HNRNPU, DRD2, KCNJ4, ADAMTS9, SH3PXD2A, NIF3L1, BCL9L, NPAS4, DEPP1, RANGAP1, RBM5,
NR2C1, BHLHA15, NANP, KIFC1, MAT2A, ANKRD60, ZDHHC13, AURKB, ATP6V0D2, CDO1, SELPLG, NAT10, COMMD3, GPR142, PSMD10, CCDC71L, PPP1R3C, HOXC8, AAR2, GRID1, SNW1, CLDN6, LRFN4, EGLN2, DHX32,
DLGAP2, HAND1, CFAP96, INF2, KIF18A, TENM4, RNF145, SHC3, XXYLT1, ZNF750, PIK3R2, TCP1, RPS6KL1, ALKBH2, SBSN, PIWIL1, XPNPEP1, SNX11, SAP30L, SLCO5A1, PNRC1, SSH2, ZSCAN12, CBX4, KMT2B,
CCDC59, MAGEB16, CD2, RCVRN, FBXW5, FOXL1, NRARP, ISL1, BICRA, NDUFAF4, STIL, TSEN34, TOMM6, PPP1R16B, SLC4A11, PPP2CA, ACAD10, APOL6, AMD1, ARHGEF18, ARHGAP32, ZNF217, FASLG, SHKBP1, UBE4B,
DLX3, MDFIC, USP21, OR2B11, PPP1R10, TPGS1, PELI1, REM2, ACTR3, ZBTB45, MRPL36, BRD3, TCF15, CNGA1, BCAS2, TRIM8, DMTF1, GBP3, YIPF1, HHIPL2, EARS2, PER1, TRA2A, CDH17, PTGR1,
GARIN1B, TMTC2, ZNF638, F2, SLC1A5, TCF23, FAM199X, RAMP1, ADAD2, TMA16, OPHN1, PRMT2IP, MYBL1, RGS20, NPY1R, SMARCC1, SLC4A3, LPAR2, CAMSAP2, TESC, POC5, ARHGAP20, CMSS1, LCLAT1, PALM3,
SBNO2, RNASE4, CA8, YIPF6, SLC43A1, EIF6, PRR15L, TNS4, NHP2, GMEB1, RNF103, SETD2, SLK, KIF3B, WFDC9, CYP2S1, TMCC3, TNNI1, GATA2, DACH1, RHEBL1, PSMC3IP, PTGES, DDX17, TMEM252,
EPOR, PPP3R1, CTDSPL, TTYH1, GPR68, HOXB1, TICAM2, KMT5C, PDC, TRIM50, GK2, IAPP, CCRL2, WSCD2, CPN1, ZNF276, ERF, NANOS1, CNNM4, FLRT1, IL17RD, CNIH2, OR10P1, MN1, PAPOLB,
JAK2, TPP1, DNAH7, PDE9A, CARM1, IL1RAPL1, CHST15, PHACTR3, PCDH10, GALR3, IL18BP, SEPHS2, FBXO32, E2F4, PDE3A, PP2D1, TTC29, KLHL31, AGPAT1, MLLT3, ACTR2, CAP1, CELF2, ATXN7, PAK6,
PBX2, EIF3C, FAT3, ADCY3, PTF1A, PLEC, KCNQ3, ALOX15, NME8, POU2AF1, SLC22A24, IL2RG, BRAF, CRACDL, ARL11, ELAPOR1, PDE10A, PCIF1, URB1, LEFTY1, FEM1A, INTS10, DDRGK1, CD177, PHF2,
ADGRB3, DBX2, CCDC57, DMRTB1, FBF1, IPPK, RPE, IGF2BP3, TTPA, GTF2H1, RASGEF1A, NR0B1, ADAT1, XRCC1, CCNB1, GUCY1B1, CDC50B, PDIA5, SGCE, SPX, CIZ1, SUMO3, TTLL11, FOXP3, MANEA,
IMP3, PDZD8, TIMM29, FAM178B, HFM1, PADI3, MCPH1, SYNGR3, PDE4B, ZNF385B, RHOH, SMAD3, SMPD3, ADORA2B, EXOSC3, STK11IP, NLRP9, EDDM3B, POLR1G, MPHOSPH9, HTR4, LCP1, CMTM7, DCBLD1, CCDC148,
RTBDN, WWC1, SYNE1, TSLIG3B, AGFG2, ARIH2, IFT56, DDX6, UHRF1, ITM2C, GK, EGLN1, COL5A2, CNTNAP2, FBXO8, FRS2, TPX2, METTL14, SLC29A3, KDM6A, RAB11FIP2, GMPPB, MTCL1, ITGB8, KIAA0040,
TMEM67, EIF4A3, CSMD3, IMPA2, TMEM125, TARDBP, NUP188, MAGT1, TIPE2, AASDHPPT, FAM110C, TUBGCP6, EAF2, SNX7, CHN2, CD4, SLC25A24, CHUK, YLPM1, RAD21, DHH, KLHL10, PECR, KRTAP13-2, BFSP2,
TMOD1, ABCD2, TRMO, MRPL50, EVC, PALM, EIF1AD, SIPA1L1, GRIA3, NPAS2, UPB1, CD3D, IL12B, ACY1, C19orf81, SLC2A3, VGF, RANBP17, ZNF623, WDHD1, APOA4, ACTC1, FANCE, ACVR1C, DGKH,
PHF8, AMMECR1L, KPTN, GYPC, PDHB, H2BC17, SLX4, MAML3, BCL7A, EIF4ENIF1, DHX57, HSD3B7, PLD3, PAN3, CDKL3, RSL24D1, PICALM, INO80, TTC36, GFER, GALNT11, PLA2G15, SLC45A2, HAGH, BRMS1,
SHQ1, DHRS11, CDK7, F2RL1, SRSF11, RAB19, RPS13, GKN2, TAF3, ACBD7, CYP1B1, GTPBP1, IL27, GNAO1, KPRP, EML5, PLD4, ABRAXAS1, NAB1, ASXL3, EGR1, TXNDC8, NIN, PLAU, KDM8,
NLGN1, MCM4, AMDHD1, TNXB, FAM219B, SNX3, KLF12, CFAP36, DMBT1, NME3, MORN2, MYO9A, MBD6, BCL2L11, DNASE1L2, FBXO21, LCK, CLDN10, FGF1, CRTC1, HACL2, WDR55, RMI1, PPP4R1, CCR5,
SLAMF9, DUSP9, RWDD2B, TRIM24, LETM2, ZC3H18, IL25, LRTM2, LRRC2, MORN3, AIFM1, DHFR, ABCC10, AMBP, MAN1C1, SMARCC2, PGLYRP1, RIPOR1, SNX20, ABCF1, PPP2R5D, PBK, AFG3L2, SMIM8, SH3BGRL3,
GTF3C5, CCDC159, ARAF, MNS1, MRPS21, PYCR1, JUN, FASTKD5, C1QA, QPCT, BRICD5, CHTF8, B4GALT2, RCBTB1, KRI1, DNMT3A, EIF4G2, DTX3L, PDE6D, LRCH4, BCAP29, EXOC6, CYP46A1, KMO, IL17F,
BCL2L12, TMEM37, TMEM216, TBX20, UBALD1, PPP3CA, BBIP1, DUOXA1, RALGPS2, DISC1, YIPF5, AP1G1, ASB12, DERL3, CDKN2AIP, ABCC12, SLC25A26, WNT1, TIAM1, CCDC66

Low expression (574):
LMO4, NCALD, SPAG8, ZIC4, TAF6L, ZMAT2, STEAP3, OR11H6, COL4A1, LMNTD2, INSIG1, FZD2, GRIK1, SCARB2, NPDC1, CAPNS1, YWHAQ, MOCS3, IQCJ, ULBP1, SH2D3C, CAST, WNT9A, PLA2G12A, FXYD5,
PROX1, OR56A4, WSB1, USP53, SERPINA3, HOXD13, NAP1L4, CRLS1, OR7A17, AGPAT4, RABAC1, POP4, FASN, RPS8, ATE1, ALG2, CAT, TBX22, ZEB2, COL8A1, MEAF6, PEA15, COBLL1, TSPAN3, KLHDC2,
P4HB, SLC7A5, LY75, PRDM5, ABHD8, MSN, DES, TMEM242, XKR9, ANLN, PEPD, B3GNT1, IFNK, LYRM9, SCNM1, PALS1, TCN2, DSTN, KIF1A, ITSN1, CFDP1, PEX2, MIPOL1, POLR2A, PCNA,
ACAD9, SLC2A10, LY6E, PREPL, MAST1, HK1, RPS26, RIMKLB, LMTK3, STPG4, PPM1A, IFI35, ESS2, SMCO1, SEPTIN2, IGSF23, PEX11B, PDGFRA, CENPU, NOL10, DNAJC6, SQLE, OR51S1, GP2, PKN3,
KANSL3, PSMB7, GNAS, TMEM160, GPR179, AP2A2, PEX5L, ADPRH, KRT82, ENKUR, OAZ1, TMEM258, PFDN2, ACADL, HSP90B1, USP25, LAPTM4A, GGACT, SLC22A6, SSUH2, MAP2, TAF1, SPTLC2, GYG1, SLC22A4,
NDUFC1, MTSS2, CCT8, TTLL5, SPNS2, RNF24, HES7, ZNF226, TEX264, C21orf91, RWDD2A, DTX1, SLC35E3, FAM161A, RIMOC1, SKA1, ALDH7A1, C1orf115, RPS10, BOC, ANKRD13D, ADAMTS1, ARHGAP44, CD83, PRR9,
LHFPL6, CACNA1G, POU5F2, EPHB3, MUSTN1, NFIX, IRAK4, BRD9, HINT3, CCDC42, BOLA1, ACSL5, HOXB2, SCHIP1, BACH2, PCDHGC4, RNF6, SEPTIN9, CNR2, STMN2, TRPC4AP, KCNC2, TMEM145, ZNF398, EFNA5,
AIF1, ACTR10, SYNJ2, TAFAZZIN, IFT81, SARAF, MARCHF11, RAB3D, CNN3, CNRIP1, KIF5A, CDH22, SAT2, ANO10, CRYGS, OAT, SIN3B, GRIA4, AIFM3, NME2, BCAT1, ALAS2, SEC24D, PSMD7, EPB41L4A,
CTBP1, ARL1, EEIG1, JAM3, BCAP31, ITIH3, FEZ1, TPT1, NAP1L3, PSTK, PLAT, TBC1D15, CRKL, KHDRBS2, KNTC1, NALF1, INSIG2, XCR1, IQSEC1, PDPN, GLRB, FOXA2, EHMT2, KLHDC10, CLDN19,
SYNJ1, YWHAH, LSAMP, SPOPL, RERE, SYT8, USP22, ATP6AP1, TRIM2, EPS15, MICALL1, PREP, ZC3HAV1L, UBR4, NAXE, CD63, GABRG2, EBF2, CFAP299, SLC8A1, WDR77, ELAVL1, CDS1, CD84, NCKIPSD,
CAPRIN1, ATP8A2, TBC1D24, FGF21, UBE4A, MAP7D2, MIB2, CTPS1, MARCHF7, FZR1, SLC7A13, NPAS1, MMAA, PYGB, OR56A3, UQCR11, WFDC1, LMTK1, SLC2A8, TMEM234, HNF4G, NARS1, MMP21, CYP2C9, ATP6AP2,
WDR1, STARD4, PCYOX1, ELP2, UBE2J1, ADAM9, EID1, AKAP13, EPPIN, GLB1, ZBTB42, ZMAT4, SLC5A6, MYOF, DIP2A, TSC22D3, SEMA4G, NECTIN1, PHF20, SETD5, SFXN5, DDX25, CD82, PSTPIP1, TUBB2A,
JDP2, MAPK11, ELP1, FRMD4A, RPGRIP1, CADM3, SMAD7, MSH2, HSPD1, AP3B2, G6PC3, RNF10, HYPK, PSME2, CAMK1, PPFIBP2, NOL4, WDFY3, PALMD, PARP4, GATAD1, TEAD1, TMOD2, PAX7, CLDND1,
AADACL4, RAB4B, RPS15A, GTPBP8, TULP4, ELP5, CLK3, CLPTM1L, C1orf21, POLI, TRIM72, PSMC1, PGAP4, SLC35B1, WIPF2, LEPR, BIRC6, QNG1, RRAGC, IFNGR2, FAM234A, PTGES3, SMOC1, GABRQ, APAF1,
UBE2N, ANKRD46, ARHGAP27, LTBP4, AKTIP, CRIM1, C2CD4C, STAM, WDR41, ATP6V1A, IFTAP, MINAR1, NPHP3, AMPD1, FGF13, TSPAN14, CENPO, TMPRSS11F, SHROOM4, OLFM1, LXN, SOX17, DENND2B, CXorf65, POLR3B,
SLC3A2, ZNHIT2, TMEM108, IQCB1, SCG3, HECTD2, ETS1, DBR1, SCN7A, YWHAZ, GRM8, LAMTOR2, VPS41, ALDOB, ATP6V1G2, CD93, CBLN1, ARID5B, LGALS1, NR2F1, SALL4, AMIGO1, LTN1, TFAM, GSTZ1,
SERPINB12, PLCZ1, DOK1, PNKD, NPRL3, CBY1, UBFD1, MTA3, ATP5MJ, NMNAT2, GNRHR, MEA1, ST3GAL3, PDRG1, ZBTB41, OPTN, CHRNB3, JAG2, KRT26, PTPRK, ADAMTS2, ZKSCAN1, CSF1, SEC14L2, SNX14,
PDE5A, DENND5B, APP, PNLIPRP1, WNT7A, ODAD2, UQCRFS1, UBL5, WDFY4, EGFLAM, SPSB1, GARS1, CASKIN1, ZBTB4, TTC12, HYOU1, TMT1A, EMB, MIXL1, AUH, TUBD1, KDM2B, APBA1, POLR1F, EIF3F,
ANKRD24, ABRA, PPM1M, KNDC1, CIC, C1QB, CDH2, PRDX1, RBFOX2, FXR2, ARRB2, RESP18, CCT7, RER1, IL10RA, SRP19, TDRD5, CCT2, MCOLN1, AGRP, SLC35D3, MPDZ, YPEL3, CSNK2A1, SLIT2,
DNM1L, OLIG2, SELENON, RLIM, RPH3AL, ZNF664, HDAC3, ERAP1, MAP1B, GXYLT1, FBXL5, HIGD2A, MRPL43, SAMSN1, FLT1, ADAMTSL2, LGI4, RRAGB, HDAC6, FXYD7, GALNT9, KCNA2, RAB38, SPAG5, CDC16,
HUWE1, ALDH2, TRIM3, TCAF1, ACOX1, HP1BP3, TMED3, NFATC2IP, HES3, PPP1R14C, ATP6V1E1, IQCK, VAMP3, IPO5, CPEB2, SMC4, CLTA, CCPG1, SLC9A9, GNG3, PPARG, CEP15, SNX32, ARSK, SLC1A6,
ACOT13, ELAVL3, SYT13, FBXO41, ATP10A, LPP, TECR, CTSB, PLXNA1, SLITRK1, ARFGEF3, FOXC1, KLHDC3, CSDE1, FRMPD1, SULT2B1, TYW2, AKAP7, MRPL22, SDHB, UBQLN3, TMEM190, CLEC11A, DUSP10, GPSM3,
MAP10, PHYKPL, TMEM72, CCDC90B, EEF2, CLTRN, KCNC1, TLK2, CCDC82, PHKG2, CARD19, GRK2, AKR7A2, ST14, YPEL4, GPRASP1, SHC4, PLP1, CCDC138, C10orf62, MTMR3, BTF3L4, CLK1, PTDSS1

Gene set: plexiform layer of TuStr
